Disease: congenital muscular dystrophy
Species: Homo sapiens
Database: Alliance of Genome Resources disease annotations
Description: A muscular dystrophy that is characterized by diminished muscle tone (hypotonia), progressive muscle weakness and degeneration (atrophy), abnormally fixed joints, spinal rigidity, and delays in reaching motor milestones such as sitting or standing unassisted.
Identifier: DOID:0050557
Synonyms: CMD
Parent terms: is a physical disorder; is a muscular dystrophy
Child terms with annotated genes: Walker-Warburg syndrome (15); congenital muscular dystrophy with rapid progression (1); congenital muscular dystrophy with cataracts and intellectual disability (1); megaconial type congenital muscular dystrophy (1); rigid spine muscular dystrophy 1 (1); congenital merosin-deficient muscular dystrophy 1A (1); congenital muscular dystrophy due to integrin alpha-7 deficiency (1); congenital muscular dystrophy due to LMNA mutation (3); congenital myasthenic syndrome 10 (1); muscular dystrophy-dystroglycanopathy (16); Collagen VI-related Myopathy (4)
Evidence codes: IAGP association of genotype and phenotype; IEA electronic annotation

Associated genes (7):
- GOSR2 (golgi SNAP receptor complex member 2): implicated, IAGP
- LMNB2 (lamin B2): implicated via orthology, IEA based on lmn-1 (Cel)
- COL6A1 (collagen type VI alpha 1 chain): implicated via orthology, IEA based on col6a1 (Dre)
- DYNC1H1 (dynein cytoplasmic 1 heavy chain 1): implicated via orthology, IEA based on DYN1 (Sce)
- COL6A3 (collagen type VI alpha 3 chain): implicated via orthology, IEA based on Col6a3 (Mmu)
- LMNB1 (lamin B1): implicated via orthology, IEA based on lmn-1 (Cel)
- LMNA (lamin A/C): implicated via orthology, IEA based on lmn-1 (Cel)

Further genes annotated to more specific terms (25):
B3GALNT2 B4GAT1 BET1 CHKB COL12A1 COL4A1 COL6A2 CRPPA DAG1 DOK7 DPM3 FKRP FKTN GMPPB INPP5K ITGA7 LAMA2 LARGE1 POMGNT1 POMGNT2 POMK POMT1 POMT2 RXYLT1 SELENON
